Organism: Mus musculus
Source: miEAA, miRWalk GO mature

microRNAs (1):
mmu-miR-124-3p

microRNA set: GO0034384 high density lipoprotein particle clearance
